developmental and epileptic encephalopathy, 4
Homo sapiens, GenCC gene-disease validity submissions

Identifier: MONDO:0012812

Genes (1):
- STXBP1 (syntaxin binding protein 1): definitive (autosomal recessive, Ambry Genetics); strong (autosomal dominant, Labcorp Genetics (formerly Invitae)) PMID:20887364 PMID:21364700; strong (autosomal dominant, PanelApp Australia) PMID:30842224; definitive (autosomal dominant, G2P) PMID:18469812 PMID:19557857; 1 more
